Set: DKK1
Species: Homo sapiens
Database: Harmonizome dataset Pathway Commons Protein-Protein Interactions
Description: dickkopf WNT signaling pathway inhibitor 1. This gene encodes a protein that is a member of the dickkopf family. It is a secreted protein with two cysteine rich regions and is involved in embryonic development through its inhibition of the WNT signaling pathway. Elevated levels of DKK1 in bone marrow plasma and peripheral blood is associated with the presence of osteolytic bone lesions in patients with multiple myeloma. [provided by RefSeq, Jul 2008] (NCBI Entrez Gene Database, 22943)
Link: http://www.ncbi.nlm.nih.gov/gene/22943
Set type: interacting protein
Association: protein-protein associations from low-throughput or high-throughput protein-protein interaction data
Measurement: association by data aggregation

Genes (16):
CORO1A CTNNB1 DPP4 FZD1 FZD2 KREMEN1 LRP5 LRP6 MDFI MYC RSPO1 SMAD9 WNT1 WNT3A WNT8A WNT8B
